# ZNF774

Organism: Homo sapiens
Source: miEAA, miRTarBase mature

microRNAs (47):
hsa-let-7a-5p, hsa-let-7b-5p, hsa-let-7c-5p, hsa-let-7d-5p, hsa-let-7e-5p, hsa-let-7f-5p, hsa-let-7g-5p, hsa-let-7i-5p, hsa-miR-1253, hsa-miR-1294, hsa-miR-1304-5p, hsa-miR-202-3p, hsa-miR-223-5p, hsa-miR-2467-5p, hsa-miR-30c-1-3p, hsa-miR-30c-2-3p, hsa-miR-3188, hsa-miR-3192-5p, hsa-miR-3529-3p, hsa-miR-3975, hsa-miR-4316, hsa-miR-4434, hsa-miR-4458, hsa-miR-4500, hsa-miR-4505,
hsa-miR-4516, hsa-miR-4760-5p, hsa-miR-485-5p, hsa-miR-5003-5p, hsa-miR-548a-3p, hsa-miR-548ar-3p, hsa-miR-548az-3p, hsa-miR-548e-3p, hsa-miR-548f-3p, hsa-miR-5582-3p, hsa-miR-5703, hsa-miR-574-5p, hsa-miR-5787, hsa-miR-6731-5p, hsa-miR-6765-5p, hsa-miR-6788-5p, hsa-miR-6867-5p, hsa-miR-6878-5p, hsa-miR-6884-5p, hsa-miR-8061, hsa-miR-8085, hsa-miR-98-5p
